Organism: Homo sapiens
Source: Human Phenotype Ontology gene annotations

Genes with this phenotype in their diseases (1):
- NEK1 (NIMA related kinase 1): orofaciodigital syndrome II (OMIM:252100)

Further genes annotated to more specific terms (1):
- CANT1 (calcium activated nucleotidase 1)

Phenotype: Partial duplication of the phalanges of the hallux
Identifier: HP:0010101
Synonyms: Partial duplication of big toe; partial duplication of hallux
Parent terms: is a Duplication of phalanx of hallux
Child terms with annotated genes: Partial duplication of the distal phalanx of the hallux (1)
